postnatal lethality, complete penetrance (part 2 of 2)
Mus musculus, Mouse Genome Informatics, Mammalian Phenotype annotations of single-gene genotypes

premature death anytime between the neonatal period and weaning age of all organisms of a given genotype in a population (Mus: P1 to approximately 3 weeks of age)

Identifier: MP:0011085
Synonyms: complete postnatal lethality; juvenile lethality, complete penetrance
Parent terms: is a postnatal lethality; is a lethality during fetal growth through weaning, complete penetrance

Genes whose perturbation gives this phenotype, continued:
- Loxl3: Loxl3<tm1.1Jgao>/Loxl3<tm1.1Jgao> PMID:26307084
- Lpcat3: Lpcat3<tm1a(EUCOMM)Wtsi>/Lpcat3<tm1a(EUCOMM)Wtsi> PMID:25806685
- m174-16Tpo: m174-16Tpo/m174-16Tpo PMID:19391113
- Maf: Maf<Ofl>/Maf<Ofl> PMID:12620964; Maf<tm1Mym>/Maf<tm1Mym> PMID:10383433
- Mafb: Mafb<em1Hts>/Mafb<em1Hts> PMID:29779709
- Magi2: Magi2<tm1.1Knis>/Magi2<tm1.1Knis> PMID:25108225
- Maml1: Maml1<tm1Lizw>/Maml1<tm1Lizw> PMID:16510869
- Map3k12: Map3k12<tm1Shir>/Map3k12<tm1Shir> PMID:17108173
- Mbd5: Mbd5<tm1.2Gxu>/Mbd5<tm1.2Gxu> PMID:23077600
- Mecom: Mecom<tm2.2Aspe>/Mecom<tm2.2Aspe> PMID:24586749
- Mefv (Mediterranean fever): Mefv<tm5.1(MEFV)Chae>/Mefv<tm5.1(MEFV)Chae> PMID:21600797
- Mgat2: Mgat2<tm1.1Jxm>/Mgat2<tm1.1Jxm> PMID:11805078
- Minute: Minute/Minute<+> PMID:11001929
- Mir205 (microRNA 205): Mir205<tm1.2Yir>/Mir205<tm1.2Yir> PMID:23974039
- ml: ml/ml
- Mllt3: Mllt3<tm1.1Thr>/Mllt3<tm1.1Thr> PMID:12242306; Mllt3<tm1Thr>/Mllt3<tm1Thr> PMID:12242306
- Mmp14: Mmp14<tm1Ktry>/Mmp14<tm1Ktry> PMID:15572153
- Mmut: Mmut<tm1Cpv>/Mmut<tm1Cpv> PMID:17937813
- Mnt: Mnt<tm1.1Phu>/Mnt<tm1.1Phu> PMID:12970171
- Mocs1: Mocs1<tm1Jre>/Mocs1<tm1Jre> PMID:12471057
- Mocs2: Mocs2<tm1(KOMP)Vlcg>/Mocs2<tm1(KOMP)Vlcg> PMID:27138983
- mt-Rnr2: mt-Rnr2<m1Dwa> PMID:11106380
- Mtf2: Mtf2<Gt(U3Betageo)1Ruiz>/Mtf2<Gt(U3Betageo)1Ruiz> PMID:21059868
- Mut1293: Mut1293/Mut1293
- Myh10: Myh10<tm3Rsad>/Myh10<tm3Rsad> PMID:15034141
- Myh11: Myh11<tm1.1Rng>/Myh11<tm1.1Rng> PMID:21041690
- Myh6: Myh6<tm1Jse>/Myh6<tm1Jse> PMID:8614836; Myh6<tm1Jse>/Myh6<tm1Jse> PMID:9884344; Myh6<tm2Jse>/Myh6<tm2Jse> PMID:24829265; 1 more
- Myl9: Myl9<tm1.1Mzhu>/Myl9<tm1.1Mzhu> PMID:33424621
- Mymk: Mymk<tm1e(KOMP)Wtsi>/Mymk<tm1e(KOMP)Wtsi> PMID:23868259
- Myo5a (myosin VA): Myo5a<d-15H>/Myo5a<d-15H>
- Myocd: Myocd<em1Blk>/Myocd<tm1.1Msp> PMID:31513549
- Myt1: Myt1<tm1(EGFP/icre)Ldh>/Myt1<tm1(EGFP/icre)Ldh> PMID:21267777
- Nags (N-acetylglutamate synthase): Nags<tm1(KOMP)Vlcg>/Nags<tm1(KOMP)Vlcg> PMID:22503289
- Neb: Neb<tm1(cre)Chen>/Neb<tm1(cre)Chen> PMID:16769824; Neb<tm1.1Hgra>/Neb<tm1.1Hgra> PMID:23715096
- Nedd4l (neural precursor cell expressed, developmentally down-regulated gene 4-like): Nedd4l<tm1Shkr>/Nedd4l<tm1Shkr> PMID:21505443
- Neurod1: Neurod1<tm1Mjts>/Neurod1<tm1Mjts> PMID:9308961; Neurod1<tm1Jle>/Neurod1<tm1Jle> PMID:10398678
- Neurog2: Neurog2<tm1Fgu>/Neurog2<tm1Fgu> PMID:9539123
- Neurog3 (neurogenin 3): Neurog3<tm1Fgu>/Neurog3<tm1Fgu> PMID:10677506
- Nexn: Nexn<tm1.1Chen>/Nexn<tm1.1Chen> PMID:30982350
- Nf1 (neurofibromin 1): Nf1<tm1Tyj>/Nf1<tm2Tyj> PMID:10591652
- Nfasc: Nfasc<tm1.1Brp>/Nfasc<tm1.1Brp> PMID:16337912; Nfasc<tm1.1Brp>/Nfasc<tm1.1Brp> PMID:20188654
- Nfkbia: Nfkbia<tm1Bal>/Nfkbia<tm1Bal> PMID:7590249; Nfkbia<tm1.1Kbp>/Nfkbia<tm1.1Kbp> PMID:15845452; Nfkbia<tm1Fey>/Nfkbia<tm1Fey> PMID:11067893; 1 more
- Ngly1: Ngly1<em4Lutzy>/Ngly1<em4Lutzy>; Ngly1<tm1.1Tasuz>/Ngly1<tm1.1Tasuz> PMID:34215698
- Nkx2-2: Nkx2-2<tm1Jlr>/Nkx2-2<tm1Jlr> PMID:11526078
- Nlrp3: Nlrp3<tm3.1Hhf>/Nlrp3<+> PMID:22558291
- Nmf31: Nmf31/Nmf31
- Nova1: Nova1<tm1Rbd>/Nova1<tm1Rbd> PMID:10719891
- Nova2: Nova2<tm1Rbd>/Nova2<tm1Rbd> PMID:16213216
- Nphs1: Nphs1<Gt(pT1Betageo)1Ruiz>/Nphs1<Gt(pT1Betageo)1Ruiz> PMID:12039988; Nphs1<tm1Rkl>/Nphs1<tm1Rkl> PMID:12039968; Nphs1<tm1.1Tbh>/Nphs1<tm1.1Tbh> PMID:27430022
- Nphs2: Nphs2<tm1Antc>/Nphs2<tm1Antc> PMID:14701729; Nphs2<tm2.1Antc>/Nphs2<tm2.1Antc> PMID:18288100
- Nppc: Nppc<lbab>/Nppc<lbab> PMID:17439653
- Nr3c1: Nr3c1<Gt(ESKN92)Hgs>/Nr3c1<Gt(ESKN92)Hgs> PMID:18697839
- Nr3c2: Nr3c2<tm1Gsc>/Nr3c2<tm1Gsc> PMID:9689096
- Nr5a1: Nr5a1<tm1Enl>/Nr5a1<tm1Enl> PMID:8563022; Nr5a1<tm1Jmi>/Nr5a1<tm1Jmi> PMID:7479914; Nr5a1<tm1Klp>/Nr5a1<tm1Klp> PMID:8187173; 2 more
- Nsd2: Nsd2<tm1Ykan>/Nsd2<tm1Ykan> PMID:19483677
- Ntf3: Ntf3<tm1Jae>/Ntf3<tm1Jae> PMID:7514502; Ntf3<tm1Par>/Ntf3<tm1Par> PMID:7991545; Ntf3<tm1Jae>/Ntf3<tm1Jae> PMID:9331344; 1 more
- Ntn1 (netrin 1): Ntn1<Gt(ST629)Byg>/Ntn1<Gt(ST629)Byg> PMID:8978605
- Ntrk2: Ntrk2<tm1Rohr>/Ntrk2<tm1Rohr> PMID:11681842; Ntrk2<tm1Rohr>/Ntrk2<tm1Rohr> PMID:10516311; Ntrk2<tm1Lfp>/Ntrk2<tm1Lfp> PMID:12654337; 2 more
- Ntrk3: Ntrk3<tm1Par>/Ntrk3<tm1Par> PMID:9405689; Ntrk3<tm1Par>/Ntrk3<tm1Par> PMID:9364058
- nur15: nur15/nur15 PMID:12955145
- nur16: nur16/nur16 PMID:12955145
- Oca2: Oca2<p-116G>/Oca2<p-116G> PMID:8601493
- Otp: Otp<tm1Tlu>/Otp<tm1Tlu> PMID:11071765
- Otx2: Otx2<tm4Sia>/Otx2<tm4Sia> PMID:11820816
- Pafah1b1: Pafah1b1<tm1Awb>/Pafah1b1<tm2Awb> PMID:9697693
- Pax3: Pax3<tm1(cre)Joe>/Pax3<tm1(cre)Joe> PMID:18483623
- Pax4: Pax4<tm1Pgr>/Pax4<tm1Pgr> PMID:9121556; Pax4<tm1(cre/ERT2)Sosa>/Pax4<tm1(cre/ERT2)Sosa> PMID:18058910
- Pax6: Pax6<4Neu>/Pax6<4Neu> PMID:11779807
- Pax8: Pax8<tm1Pgr>/Pax8<tm1Pgr> PMID:14981357
- Pcbp2: Pcbp2<tm1.2Salr>/Pcbp2<tm1.2Salr> PMID:26527618
- Pcca: Pcca<tm1Tmiy>/Pcca<tm1Tmiy> PMID:11461925
- Pcdh10: Pcdh10<tm1Lex>/Pcdh10<tm1Lex> PMID:17721516
- Pck1: Pck1<tm1.2Mgn>/Pck1<tm1.2Mgn> PMID:10938127; Pck1<tm1Rwh>/Pck1<tm1Rwh> PMID:16300682
- Pdgfc: Pdgfc<tm1Nagy>/Pdgfc<tm1Nagy> PMID:15361870
- Pdgfra: Pdgfra<tm5Sor>/Pdgfra<tm5Sor> PMID:11782318; Pdgfra<tm12.1Sor>/Pdgfra<+> PMID:19217431
- Pdx1: Pdx1<tm1Ted>/Pdx1<tm1Ted> PMID:7935793; Pdx1<tm1Cvw>/Pdx1<tm1Cvw> PMID:8631275; Pdx1<tm2Cvw>/Pdx1<tm2Cvw> PMID:8631275; 2 more
- Perp: Perp<tm1Att>/Perp<tm1Att> PMID:14614825
- Pex2: Pex2<tm1Plf>/Pex2<tm1Plf> PMID:12746876; Pex2<tm1Plf>/Pex2<tm1Plf> PMID:9382874
- Pex5: Pex5<tm1Baes>/Pex5<tm1Baes> PMID:9288097
- Phox2a: Phox2a/Inppl1<tm1Ssch>/Phox2a/Inppl1<tm1Ssch> PMID:11343120
- Pikfyve: Pikfyve<Gt(AT0926)Wtsi>/Pikfyve<Gt(AT0926)Wtsi> PMID:23047693
- Pitpna: Pitpna<tm1Vab>/Pitpna<tm1Vab> PMID:12788952
- Pkd1: Pkd1<tm1Jzh>/Pkd1<tm1Jzh> PMID:9326937
- pl: pl/pl
- Plac1: Plac1<tm1(KOMP)Vlcg>/Plac1<tm1(KOMP)Vlcg> PMID:22729990
- Plec: Plec<tm1Gwi>/Plec<tm1Gwi> PMID:9389647; Plec<tm2Gwi>/Plec<tm2Gwi> PMID:9389647
- Plp1: Plp1<jp-msd>/Y PMID:5433413
- Polr3gl: Polr3gl<tm1Rgr>/Polr3gl<tm1Rgr> PMID:32576691
- Pou3f1: Pou3f1<tm1Rsd>/Pou3f1<tm1Rsd> PMID:8698235
- Pou3f2: Pou3f2<tm1Rsd>/Pou3f2<tm1Rsd> PMID:8543156; Pou3f2<tm1Tno>/Pou3f2<tm1Tno> PMID:8543155
- Ppm1l (protein phosphatase 1 (formerly 2C)-like): Ppm1l<tm1Tkoba>/Ppm1l<tm1Tkoba> PMID:27680501
- Prickle1: Prickle1<tm1.2Asw>/Prickle1<tm1.2Asw> PMID:25190059
- Prkab1: Prkab1<Gt(RRR454)Byg>/Prkab1<Gt(RRR454)Byg> PMID:19217427
- Prkg1: Prkg1<Tn(sb-rtTA)2497B.SB2Ove>/Prkg1<Tn(sb-rtTA)2497B.SB2Ove>
- Prox1: Prox1<tm1Gco>/Prox1<+> PMID:10080188
- Prss8: Prss8<Gt(IST10122F12)Tigm>/Prss8<Gt(IST10122F12)Tigm> PMID:22952456
- Ptch1: Ptch1<dl>/Ptch1<dl> PMID:23897749
- Ptger4: Ptger4<tm1Bhk>/Ptger4<tm1Bhk> PMID:9363893
- Pthlh: Pthlh<tm2Ack>/Pthlh<tm2Ack> PMID:19091948
- Ptpn6: Ptpn6<me>/Ptpn6<me> PMID:11745639
- Pts: Pts<tm1Ich>/Pts<tm1Ich> PMID:11517215
- Rbpms: Rbpms<em1Eno>/Rbpms<em1Eno> PMID:35472321
- Rce1: Rce1<tm1Kim>/Rce1<tm1Kim> PMID:10085069
- Rcor1: Rcor1<tm2.2Gman>/Rcor1<tm2.2Gman> PMID:24652990
- Ren1: Ren1<tm1Afu>/Ren1<tm1Afu> PMID:10617578; Ren1<tm1.2Sig>/Ren1<tm1.2Sig> PMID:19822797
- Ret: Ret<tm1Mat>/Ret<tm1Mat> PMID:15340065
- Rgmb: Rgmb<tm1Hlin>/Rgmb<tm1Hlin> PMID:21187450
- Rgs10: Rgs10<tm1Ypl>/Rgs10<tm1Ypl> PMID:17626792
- Rhbdf1: Rhbdf1<tm1.1Mfm>/Rhbdf1<tm1.1Mfm> PMID:23969955
- Rigi: Rigi<tm1Aki>/Rigi<tm1Aki> PMID:16039576
- Ripk1: Ripk1<tm1Led>/Ripk1<tm1Led> PMID:9529147
- Robo2: Robo2<tm1Mrt>/Robo2<tm1Mrt> PMID:15130495; Robo2<tm1.1Rilm>/Robo2<tm1.1Rilm> PMID:17357069
- Rora: Rora<tm1Vgi>/Rora<tm1Vgi> PMID:9510031
- Rpl38: Rpl38<Ts>/Rpl38<+> PMID:9615218
- Rps27l: Rps27l<Gt(IST11658B7)Tigm>/Rps27l<Gt(IST11658B7)Tigm> PMID:25144937
- Runx1: Runx1<tm8Spe>/Runx1<tm8Spe> PMID:17290219; Runx1<tm1Yg>/Runx1<tm1Yg> PMID:17626615
- Runx3: Runx3<tm1Yito>/Runx3<tm1Yito> PMID:11955451
- Ryr2: Ryr2<tm1.1Msnr>/Ryr2<tm1.1Msnr> PMID:17431507
- Satb1: Satb1<tm1Kos>/Satb1<tm1Kos> PMID:10716941; Satb1<tm1a(EUCOMM)Hmgu>/Satb1<tm1a(EUCOMM)Hmgu> PMID:23142661
- Scn1a: Scn1a<tm1Wac>/Scn1a<tm1Wac> PMID:16921370; Scn1a<tm1Kzy>/Scn1a<tm1Kzy> PMID:17537961; Scn1a<tm1Wac>/Scn1a<tm1Wac> PMID:17881658; 4 more
- Scn1b: Scn1b<tm2.1Isom>/Scn1b<tm2.1Isom> PMID:17868089
- Scn2a (sodium channel, voltage-gated, type II, alpha): Scn2a<tm1Mml>/Scn2a<tm1Mml> PMID:10827969
- Scn8a: Scn8a<5J>/Scn8a<5J> PMID:15170223; Scn8a<nur14>/Scn8a<nur14> PMID:12955145; Scn8a<m10J>/Scn8a<m10J>; 1 more
- Scnn1b: Scnn1b<tm1.2Hum>/Scnn1b<tm1.2Hum> PMID:19036848
- Sdr9c7: Sdr9c7<em1Maak>/Sdr9c7<em1Maak> PMID:31671075
- Senp1: Senp1<tm1.1Wami>/Senp1<tm1.1Wami> PMID:20457756
- Sftpa1: Sftpa1<tm1Kor>/Sftpa1<tm1Kor> PMID:17967856
- Shox2: Shox2<tm2(SHOX_a)Ypc>/Shox2<tm2(SHOX_a)Ypc> PMID:21454626
- Sim2: Sim2<tm1Shmb>/Sim2<tm1Shmb> PMID:12203729
- Sirt1: Sirt1<tm1Mcby>/Sirt1<tm1Mcby> PMID:12482959
- skimp: skimp/skimp PMID:12152619
- Slc11a2: Slc11a2<tm1Nca>/Slc11a2<tm1Nca> PMID:15849611
- Slc12a1: Slc12a1<tm1Tkh>/Slc12a1<tm1Tkh> PMID:10779555
- Slc12a5: Slc12a5<tm1Dlp>/Slc12a5<tm1Dlp> PMID:12000122
- Slc17a5: Slc17a5<tm1Lex>/Slc17a5<tm1Lex> PMID:20007460
- Slc17a6: Slc17a6<tm1.1Lowl>/Slc17a6<tm1.1Lowl> PMID:17488640
- Slc18a2: Slc18a2<tm1Edw>/Slc18a2<tm1Edw> PMID:9427250; Slc18a2<tm1Uhl>/Slc18a2<tm1Uhl> PMID:9275230; Slc18a2<tm1Mca>/Slc18a2<tm1Mca> PMID:9427251
- Slc19a1: Slc19a1<tm1Gold>/Slc19a1<tm1Gold> PMID:11266438
- Slc1a2 (solute carrier family 1 (glial high affinity glutamate transporter), member 2): Slc1a2<tm1Kta>/Slc1a2<tm1Kta> PMID:17607354
- Slc23a1: Slc23a1<tm1Mlev>/Slc23a1<tm1Mlev> PMID:20200446
- Slc25a12: Slc25a12<Gt(OST123999)Lex>/Slc25a12<Gt(OST123999)Lex> PMID:15987682
- Slc2a1: Slc2a1<em1Mase>/Slc2a1<em1Mase> PMID:30197081
- Slc2a2: Slc2a2<tm1Thor>/Slc2a2<tm1Thor> PMID:9354799
- Slc38a3: Slc38a3<m1Ingm>/Slc38a3<m1Ingm> PMID:26490457
- Slc43a2: Slc43a2<Gt(258C1)Cmhd>/Slc43a2<Gt(258C1)Cmhd> PMID:25480797
- Slc4a1: Slc4a1<l11Jus51>/Slc4a1<l11Jus51> PMID:12955145; Slc4a1<wan>/Slc4a1<wan>
- Slc4a4: Slc4a4<tm1Ges>/Slc4a4<tm1Ges> PMID:17192275; Slc4a4<tm1.1Slin>/Slc4a4<tm1.1Slin> PMID:21228764
- Slc6a5: Slc6a5<tm1Betz>/Slc6a5<tm1Betz> PMID:14622583; Slc6a5<m1J>/Slc6a5<m1J> PMID:22272310
- Slco2a1: Slco2a1<tm1Vsch>/Slco2a1<tm1Vsch> PMID:20083684
- Slfn14: Slfn14<em1Nvm>/Slfn14<em1Nvm> PMID:33496736
- Smarcc2: Smarcc2<tm1.2Stoy>/Smarcc2<tm1.2Stoy> PMID:23643363
- Smg9: Smg9<em1(IMPC)J>/Smg9<em1(IMPC)J> PMID:27018474
- Smoc1: Smoc1<Tn(sb-lacZ,GFP)IR3.PV384Jtak>/Smoc1<Tn(sb-lacZ,GFP)IR3.PV384Jtak> PMID:21194678
- Snrpn: Snrpn<tm2Cbr>/Snrpn<+> PMID:9590284; Snrpn<tm2Cbr>/Snrpn<+> PMID:15459179
- Snx27: Snx27<tm1Lslo>/Snx27<tm1Lslo> PMID:21300787
- Socs1: Socs1<tm1Kish>/Socs1<tm1Kish> PMID:9861011; Socs1<tm1Wehi>/Socs1<tm1Wehi> PMID:10490099; Socs1<tm1Jni>/Socs1<tm1Jni> PMID:10490100; 1 more
- Socs7: Socs7<tm1Pbro>/Socs7<tm1Pbro> PMID:16127460
- Sod2: Sod2<tm1Leb>/Sod2<tm1Leb> PMID:8790408; Sod2<tm1.1Kskk>/Sod2<tm1.1Kskk> PMID:15890620; Sod2<tm1Cje>/Sod2<tm1Cje> PMID:7493016; 3 more
- Sox10: Sox10<tm3(Sox8)Weg>/Sox10<tm3(Sox8)Weg> PMID:16790476; Sox10<tm4Weg>/Sox10<tm4Weg> PMID:17699610; Sox10<gt>/Sox10<tm1Weg> PMID:25399070
- Sox6: Sox6<tm1Vlf>/Sox6<tm1Vlf> PMID:11702786; Sox6<tm2.2Vlf>/Sox6<tm2.2Vlf> PMID:16652367
- Sp2: Sp2<tm1Sus>/Sp2<tm1Sus> PMID:20221402
- Sp9 (trans-acting transcription factor 9): Sp9<tm1.1Zyan>/Sp9<tm1.1Zyan> PMID:27452460
- Speg: Speg<tm1Mkap>/Speg<tm1Mkap> PMID:19118250
- Spi1 (Spi-1 proto-oncogene): Spi1<tm1.1Rpd>/Spi1<tm1.1Rpd> PMID:18354487
- Spin1: Spin1<Gt(RRZ449)Byg>/Spin1<Gt(RRZ449)Byg> PMID:23894536
- Spink1: Spink1<tm1Kymm>/Spink1<tm1Kymm> PMID:16083722; Spink1<tm2Kymm>/Spink1<tm2Kymm> PMID:18386042
- Sppl3: Sppl3<em1Pomz>/Sppl3<em1Pomz> PMID:26851218
- Spta1: Spta1<sph>/Spta1<sph>
- Srsf5: Srsf5<em1Nju>/Srsf5<em1Nju> PMID:34622152
- St14: St14<tm1Bug>/St14<tm1Bug> PMID:12032844
- Stim1: Stim1<tm1.1Rao>/Stim1<tm1.1Rao> PMID:18327260
- Stk36: Stk36<tm1Fjs>/Stk36<tm1Fjs> PMID:16055717
- Stra6: Stra6<tm1Jvli>/Stra6<tm1Jvli> PMID:24852372
- Stx1b: Stx1b<tm1Tmis>/Stx1b<tm1Tmis> PMID:24587181
- Suco: Suco<Gt(KST050)Byg>/Suco<Gt(KST050)Byg> PMID:20440000
- Sv2a (synaptic vesicle glycoprotein 2a): Sv2a<tm1Baj>/Sv2a<tm1Baj> PMID:10611374; Sv2a<tm1Sud>/Sv2a<tm1Sud> PMID:10624962
- sy: sy/sy
- Syk: Syk<tm1Paw>/Syk<tm1Paw> PMID:7477353; Syk<tm1Tyb>/Syk<tm1Tyb> PMID:7477352
- Syngap1: Syngap1<tm1.1Mabk>/Syngap1<tm1.1Mabk> PMID:15470153; Syngap1<tm1Rlh>/Syngap1<tm1Rlh> PMID:12598599; Syngap1<tm1Grnt>/Syngap1<tm1Grnt> PMID:12427827; 1 more
- Synj1: Synj1<tm1Pdc>/Synj1<tm1Pdc> PMID:10535736
- Syt1: Syt1<tm1Sud>/Syt1<tm1Sud> PMID:7954835
- Syt13: Syt13<tm1d(EUCOMM)Hmgu>/Syt13<tm1d(EUCOMM)Hmgu> PMID:35927244
- Tab1 (TGF-beta activated kinase 1/MAP3K7 binding protein 1): Tab1<tm1Mis>/Tab1<tm1.1Mis> PMID:18693278
- Tardbp: Tardbp<tm3.1Ckjs>/Tardbp<tm3.1Ckjs> PMID:31964415
- Tbc1d24: Tbc1d24<em2Tbf>/Tbc1d24<em2Tbf> PMID:30602030; Tbc1d24<em2Tbf>/Tbc1d24<em5Tbf> PMID:32987832
- Tbk1: Tbk1<tm1.1Lex>/Tbk1<tm1.1Lex> PMID:20651301
- Tbr1: Tbr1<tm1Jlr>/Tbr1<tm1Jlr> PMID:9883721
- Tcf12: Tcf12<tm1Zhu>/Tcf12<tm1Zhu> PMID:8649400
- Tcf4: Tcf4<tm1Zhu>/Tcf4<tm1Zhu> PMID:8649400; Tcf4<tm1.1Hmb>/Tcf4<tm1.1Hmb> PMID:18384878
- Tcirg1 (T cell, immune regulator 1, ATPase, H+ transporting, lysosomal V0 protein A3): Tcirg1<oc>/Tcirg1<oc> PMID:3998439
- Tfap2b: Tfap2b<tm1Rbu>/Tfap2b<tm1Rbu> PMID:12695560
- Tgfb1 (transforming growth factor, beta 1): Tgfb1<tm1Doe>/Tgfb1<tm1Doe> PMID:11342667
- Tgfb3: Tgfb3<tm2(Tgfb1)Vk>/Tgfb3<tm2(Tgfb1)Vk> PMID:17967447
- Th: Th<tm1Rpa>/Th<tm1Rpa> PMID:7715703; Th<tm2Rpa>/Th<tm2Rpa> PMID:7715703
- Thra: Thra<tm3Ven>/Thra<tm3Ven> PMID:12356724
- Tk2: Tk2<tm1Anka>/Tk2<tm1Anka> PMID:18434326; Tk2<tm1Mihi>/Tk2<tm1Mihi> PMID:18467430
- Tmem216: Tmem216<em1Cya>/Tmem216<em1Cya> PMID:38261656
- Tnni3: Tnni3<tm1Jww>/Tnni3<tm1Jww> PMID:9915769
- Tor1a: Tor1a<tm2.1Yql>/Tor1a<tm2.1Yql> PMID:17956903; Tor1a<tm2Wtd>/Tor1a<tm2Wtd> PMID:22393392
- Traf3: Traf3<tm1Bal>/Traf3<tm1Bal> PMID:8934568
- Traf6: Traf6<tm1Jino>/Traf6<tm1Jino> PMID:10421844; Traf6<tm1Ywc>/Traf6<tm1Ywc> PMID:14499111
- Trf: Trf<hpx>/Trf<hpx> PMID:3681112
- Trp53: Trp53<tm1.1Manf>/Trp53<tm1.1Manf> PMID:24013501
- Trp53bp2: Trp53bp2<tm1Xlu>/Trp53bp2<tm1Xlu> PMID:16702401
- Ttc7: Ttc7<hea>/Ttc7<hea> PMID:6678340; Ttc7<fsn-Jic>/Ttc7<fsn-Jic> PMID:16093647
- Twsg1: Twsg1<tm1.1Mboc>/Twsg1<tm1.1Mboc> PMID:15013800
- Ty: Ty/Y
- Ugt1a2: Ugt1<tm1Rhtu>/Ugt1<tm1Rhtu> PMID:18180294; Ugt1<tm1.1Afmu>/Ugt1<tm1.1Afmu> PMID:22094718; Ugt1<tm1.1Afmu>/Ugt1<tm1.1Afmu> PMID:25062689
- Unc13a: Unc13a<tm1Bros>/Unc13a<tm1Bros> PMID:18703708
- Unc79: Unc79<tm1Mnkm>/Unc79<tm1Mnkm> PMID:16807365
- Utf1: Utf1<tm1Okud>/Utf1<tm1Okud> PMID:23874519
- Vac14: Vac14<ingls>/Vac14<ingls> PMID:19037259; Vac14<Gt(RRP155)Byg>/Vac14<Gt(RRP155)Byg> PMID:17956977; Vac14<Gt(RRP155)Byg>/Vac14<ingls> PMID:19037259
- Vamp1: Vamp1<lew>/Vamp1<lew>
- Vcp: Vcp<tm1Itl>/Vcp<tm1Itl> PMID:23029473
- Vegfa: Vegfa<tm1Pec>/Vegfa<tm1Pec> PMID:10229225
- Vkorc1: Vkorc1<tm1.1Jobg>/Vkorc1<tm1.1Jobg> PMID:19492146; Vkorc1<tm1.2Kry>/Vkorc1<tm1.2Kry> PMID:25753038
- Wfdc2: Wfdc2<tm1.1Ohbo>/Wfdc2<tm1.1Ohbo> PMID:31562139
- Wnt4: Wnt4<tm1.2Boer>/Wnt4<tm1.2Boer> PMID:20371632
- Wwox: Wwox<tm1Ria>/Wwox<tm1Ria> PMID:18487609; Wwox<tm1.1Mald>/Wwox<tm1.1Mald> PMID:19936220; Wwox<tm2.1Ria>/Wwox<tm2.1Ria> PMID:23254685
- Xdh (xanthine dehydrogenase): Xdh<tm1Fink>/Xdh<tm1Fink> PMID:15528468
- Xirp2: Xirp2<tm1Jl>/Xirp2<tm1Jl> PMID:20360251
- Xmo4: Xmo4<1R>/Y
- Xpnpep1 (X-prolyl aminopeptidase (aminopeptidase P) 1, soluble): Xpnpep1<Gt(S22-1B1)Sor>/Xpnpep1<Gt(S22-1B1)Sor> PMID:23131567
- Zfp36l2: Zfp36l2<tm2Pjb>/Zfp36l2<tm2Pjb> PMID:19633199
- Zfp423: Zfp423<Gt(XB409)Byg>/Zfp423<Gt(XB409)Byg> PMID:17524391
- Zfp800: Zfp800<em1Mgn>/Zfp800<em1Mgn> PMID:33653874
- Zfp871: Zfp871<tm1a(EUCOMM)Wtsi>/Zfp871<tm1a(EUCOMM)Wtsi> PMID:34257081
- Zfx: Zfx<tm1Dcp>/Y PMID:9187153
- Zic1: Zic1<tm1Jaru>/Zic1<tm1Jaru> PMID:9412507
- Zic2: Zic2<tm1Jaru>/Zic2<tm1Jaru> PMID:10677508
- Zmpste24: Zmpste24<tm1Sgy>/Zmpste24<tm1Sgy> PMID:20439468
